G2/MI transition of meiotic cell cycle
Bos taurus, Gene Ontology annotations

The cell cycle process in which a cell progresses from meiotic G2 phase to M phase of meiosis I.

Identifier: GO:0008315
Synonyms: meiotic cell cycle G2/MI phase transition; meiotic G2/MI phase transition; meiotic G2/MI transition
Parent terms: is a meiotic cell cycle phase transition; is a cell cycle G2/M phase transition; is a meiosis I cell cycle process
Aspect: biological process
Evidence codes: IEA electronic annotation

Genes annotated directly (1):
- NDC80 (NDC80 kinetochore complex component): involved in, IEA
